Organism: Bos taurus
Source: Gene Ontology annotations
Aspect: biological process
Evidence codes: IEA electronic annotation

Genes annotated directly (2):
- STRIT1 (small transmembrane regulator of ion transport 1): involved in, IEA
- MYH7 (myosin heavy chain 7): involved in, IEA

GO term: regulation of slow-twitch skeletal muscle fiber contraction
Any process that modulates the frequency, rate or extent of slow-twitch skeletal muscle contraction.
Identifier: GO:0031449
Synonyms: regulation of slow-twitch skeletal muscle contraction
Parent terms: is a regulation of twitch skeletal muscle contraction
Regulates: regulates slow-twitch skeletal muscle fiber contraction
